# sulfur

Organism: Homo sapiens
Source: Harmonizome dataset GeneRIF Biological Term Annotations
Set type: biological term
Association: gene-biological term associations from literature-supported statements describing functions of genes
Measurement: association by literature curation

Genes (26):
CSF2, NFS1, SQOR, IL6, CCL5, NFKB1, RELA, CCL11, IGF2R, MOCS3, SRXN1, VWF, MPST, CISD1, IL5, CASP8, CSF3, FADD, NTNG2, FXN, CTH, URM1, TAC1, ETHE1, SLC26A2,
PON1
